boceprevir
Homo sapiens, DrugCentral

Targets (9):
- CTSV (cathepsin V): pIC50 7.12; enzyme
- CMA1 (chymase 1): pIC50 7.49; enzyme
- CTSL (cathepsin L): pIC50 6.12; enzyme
- CTSB (cathepsin B): pIC50 5.21; enzyme
- CTSK (cathepsin K): pIC50 7.4; enzyme
- CTSF (cathepsin F): pIC50 5.96; enzyme
- ELANE (elastase, neutrophil expressed): pIC50 4.77; enzyme
- CTSA (cathepsin A): inhibitor; pIC50 6; enzyme
- CTSS (cathepsin S): pIC50 6.92; enzyme
